# Gata4 (GATA binding protein 4)

Organism: Rattus norvegicus
Source: TFLink, small-scale evidence

Targets (1):
- Myh6 (myosin heavy chain 6)
